# mmu-miR-466g

Organism: Mus musculus
Source: RegNetwork

Targets (298):
1700018B08Rik, 2700049A03Rik, 9330159F19Rik, Abl2, Actl6a, Add2, Adgrl2, Adra1b, Aggf1, Agtpbp1, Ahnak, Aifm2, Akap12, Aldoa, Anapc5, Arap3, Arl4d, Arpc3, Atp2a2, Atp6v0c, Atxn1, Atxn7, AW551984, Bcl6, Bcorl1,
Blmh, Brsk1, Btaf1, Cacybp, Camta1, Cand1, Casc3, Cask, Cbl, Ccl7, Cd244a, Cd2ap, Cdc123, Cdk6, Cecr2, Celf1, Celf6, Cenpi, Cep19, Cfap97, Chchd2l2, Chgb, Chst4, Clcn3, Clec9a,
Clstn2, Cnnm1, Cntnap2, Col13a1, Cr1l, Creb3, Crisp1, Crisp3, Crispld1, Crygc, Csn1s2a, Cstdc2, Cyb5r1, D16Ertd472e, Dbx2, Dcn, Dcun1d4, Ddhd2, Ddx46, Ddx50, Defb1, Defb42, Dmrtc2, Dnajc7, Dnmt1,
Dtx4, Dusp4, Eed, Efna1, Eif6, Elf4, Enox2, Enpp2, Erich1, Erich4, Erlec1, Ewsr1, Extl2, Fam13a, Fam149b, Fancl, Fasl, Fat1, Fermt2, Ffar4, Frs3, Galnt5, Glrx3, Gnb5, Gripap1,
Gsn, Gspt1, Gtf2a1, H2az2, Hbp1, Herpud1, Hmbs, Hoxb5, Hoxb6, Hoxd3, Hs3st1, Hsd17b11, Ibtk, Il11ra1, Il11ra2, Ino80, Irak1bp1, Isca1, Itga6, Jmjd6, Khdrbs3, Kirrel3, Klk10, Lamtor1, Ldha,
Lims1, Lrba, Lrrc3b, Lrrc69, Lrrc73, Lypla1, Mafg, Mag, Mageb18, Magel2, Mal2, Mansc1, Mapk10, Marchf6, Mat2b, Mcpt2, Mcts1, Mcu, Med1, Mff, Mga, Mgat3, Mgat4c, Mir99ahg, Mitf,
Mrpl46, Mrtfa, Msh2, Mtch1, Mttp, Naa16, Naa35, Ncor1, Ndrg3, Ndufs3, Neurod4, Nkx2-1, Nlrp4a, Npy1r, Nrep, Nudt10, Oat, Odc1, Ola1, Opn3, ORF61, Pamr1, Papola, Pcdh8, Pcnx1,
Pdlim3, Pdp1, Pds5b, Phf20l1, Pitpnb, Pld3, Plekha7, Plk4, Poln, Ppargc1b, Ppp2r2b, Procr, Prph, Prss23, Prss59, Prune1, Psma5, Ptger2, Qki, Rab18, Rbm28, Relch, Riox1, Rnaseh2c, Rnf19b,
Rnf214, Rnf220, Rpa2, Rpl19, Rprd2, Rragb, Rrbp1, Rtcb, Samsn1, Sccpdh, Scg2, Scg5, Scn3a, Sdc4, Sdf2l1, Sec61a2, Sec62, Secisbp2, Secisbp2l, Selenbp2, Senp1, Septin7, Sip1, Slc20a1, Slc23a3,
Slc30a7, Slc39a1, Slc6a4, Slco3a1, Slitrk4, Slmap, Smim41, Smox, Sncb, Snd1, Snip1, Snx17, Sohlh1, Spag7, Speg, Srgap3, Srsf9, Ssr1, Ssx2ip, Stk17b, Stmn4, Stx1a, Svbp, Tab2, Tada1,
Tbxas1, Tceal9, Tdrkh, Tex14, Thnsl1, Thra, Tiam1, Timcc, Tjp2, Tmem202, Tmem239, Tmem41a, Tmigd1, Tmod2, Tnr, Tox, Trdn, Tsg101, Tspan12, Ttbk2, Ttll5, Ttr, Tubgcp3, Tut4, Txnl1,
Ubl3, Ubtfl1, Uchl1, Unk, Usp19, Vcl, Virma, Vsig1, Wdr1, Wfdc3, Ypel2, Ythdf2, Zbtb22, Zc3h7a, Zdhhc8, Zer1, Zfand6, Zfp462, Zfp553, Zfp62, Zfp866, Zfp91, Zmynd19
